# Mt-hi, NA

Organism: Homo sapiens
Source: singleCellBase
Tissue: NA

Markers, PMID 31348891 (41):
CD247, SCML4, PRF1, MYO1G, ARHGEF3, STK10, PRKCQ-AS1, CD52, KLRC2, GNLY, BCL11B, ACAP1, CXCR6, CCL5, GIMAP7, TRGC2, AHR, ZNF430, RP11-94L15.2, CD8B, OXD1, IL7R, TRAC, CLEC2D, TRBC2,
MALAT1, PYH, LRBA, MYO1F, ANKRD44, CD7, RP11-277L2.4, KLRC1, KLF12, PLEKHF1, IL32, EVL, GZMA, CD3D, RUNX3, INPP5D

Papers: Intra-and Inter-cellular Rewiring of Human Colon during Uicerative Colitis
